Organism: Homo sapiens
Source: Harmonizome dataset HMDB Metabolites of Enzymes
Set type: metabolite
Association: protein-metabolite associations by manual literature curation
Measurement: association by literature curation

Genes (34):
- CPT1B (carnitine palmitoyltransferase 1B)
- CD36 (CD36 molecule (CD36 blood group))
- APOC3 (apolipoprotein C3)
- LIPF (lipase F, gastric type)
- PNPLA4 (patatin like domain 4, phospholipase and triacylglycerol lipase)
- LIPA (lipase A, lysosomal acid type)
- MTTP (microsomal triglyceride transfer protein)
- APOA1 (apolipoprotein A1)
- CPT1A (carnitine palmitoyltransferase 1A)
- DGAT2 (diacylglycerol O-acyltransferase 2)
- MOGAT2 (monoacylglycerol O-acyltransferase 2)
- PNLIP (pancreatic lipase)
- DGAT1 (diacylglycerol O-acyltransferase 1)
- LIPG (lipase G, endothelial type)
- LIPE (lipase E, hormone sensitive type)
- CETP (cholesteryl ester transfer protein)
- APOE (apolipoprotein E)
- CES1 (carboxylesterase 1)
- MOGAT3 (monoacylglycerol O-acyltransferase 3)
- P4HB (prolyl 4-hydroxylase subunit beta)
- PNLIPRP2 (pancreatic lipase related protein 2 (gene/pseudogene))
- MGLL (monoglyceride lipase)
- MOGAT1 (monoacylglycerol O-acyltransferase 1)
- LIPC (lipase C, hepatic type)
- CPT2 (carnitine palmitoyltransferase 2)
- PLB1 (phospholipase B1)
- APOB (apolipoprotein B)
- CEL (carboxyl ester lipase)
- SLC27A1 (solute carrier family 27 member 1)
- PNLIPRP1 (pancreatic lipase related protein 1)
- LPL (lipoprotein lipase)
- PNPLA3 (patatin like domain 3, 1-acylglycerol-3-phosphate O-acyltransferase)
- APOA5 (apolipoprotein A5)
- APOA4 (apolipoprotein A4)

Gene list: TG(20:4(5Z,8Z,11Z,14Z)/22:1(13Z)/22:6(4Z,7Z,10Z,13Z,16Z,19Z))
Link: http://www.hmdb.ca/metabolites/HMDB54164
